# NOBOX (NOBOX oogenesis homeobox)

Organism: Homo sapiens
Source: ChEA3, ARCHS4 co-expression library
Content: the 300 genes whose expression follows the factor's most closely across public RNA-seq samples

Co-expressed genes (300):
NLRP5, IGHEP1, TRAF2, ZP3, IGHVIII-47-1, PADI6, KRT8P20, OR1N1, ADAD1, GDF9, FIGLA, FUCA1P1, GGTLC3, TDRD9, IZUMO1R, GABARAPL3, TMCO5A, CCM2L, TUBB8B, SLC38A8, NLRP9, LDHAL6A, IGHE, TRIM43CP, OFD1P3Y,
TUBB8P10, ACTL8, TLE6, PNLDC1, MAP7D2, REXO1L12P, MAEL, CABYR, TUBB8P9, ACCSL, CFAP58, NLRP4, PHEX, SPDYC, ZNF840P, NLRP13, KPNA7, OR5H15, OOSP2, OR5H1, BMP15, WEE2, REC114, NLRP11, ASTL,
BTG4, ZP2, GYG1, TUBB8P7, TRIM77, TDRD1, OOEP, EBLN1, ART2P, STK31, TUBB8P6, TPRXL, ART1, MED16, TUBB7P, TRIM77BP, ZP4, ZAR1L, TUBBP5, DNMT1, GEMIN5, TUBB8, EIF4A3P1, IGHV7-40, FAM228A,
DPPA3, BMP10, DPPA5, USP17L16P, BRDT, UNC13C, PHKG1P4, SOHLH2, HNRNPA1P8, H1-1, BCL2L10, NCAPD2P1, PROSER1, POLR2M, TCL1A, C1QTNF8, FAM197Y1, UBTFL10, SUPT20HL2, HIPK4, RBM46, HTR3D, SH2D4A, PLEK2, FAM220A,
CICP9, DPPA3P2, STAG3, ZC2HC1B, FTH1P9, HENMT1, GPR39, SVOPL, PAIP1, CCNB3, FKBP6, ARMC2, ABCC6P1, GGTLC2, GNA14, OR1L4, DDX4, ZNF215, MTMR3, OR8G5, ZCWPW1, SSU72L3, IGKV2D-10, MEIKIN, CCDC73,
BOD1, MYO5B, OR2M1P, CSTP2, KCNK9, AGGF1P5, NIPA2P1, TOPAZ1, HSF2BP, TUBB8P4, HINT3, RBMY3AP, ZAR1, DNAH10, DUX4L35, GTF2A1L, PCP4L1, BMP6, OR52E3P, DUSP22, RBBP8, PDE8B, ESRP1, ATP6V1G1P2, ALG1L15P,
UHRF1, OR6Y1, DLGAP5, CCNG2P1, NLRP2, OTX2, OR5T2, UBAP2, RBM22P7, OOSP1, GGTLC1, HERC5, PTTG1, TRBV22-1, PKD1L3, FAM13A, SYCP2, RBMY2BP, PABPN1L, CSPG4P13, TUBB8P8, MKRN6P, TDRD6, SCN10A, DNM1P34,
ADAMTS17, IQUB, SLC6A5, ZNF734P, NAA11, KHDC3L, SURF6P1, TENT4A, UBE2Q2, REXO1L10P, TRMT44, DNM1P33, TUBGCP2, ZNF705D, TDRD5, SOHLH1, NARS1P2, NLRP8, OR4A11P, RPS23P5, FSTL4, TECTA, USP2, ZNF736P1Y, AURKA,
DDX43, LRWD1, HDGFL1, ZSWIM3, SBF1P1, AURKC, TPGS2, DCDC2, GJA10, RPL23AP68, FBXW12, CDY6P, FRG2C, RAB11AP2, MOS, OR2M3, DEFB126, IPO8, GABRR3, MAJIN, BAIAP2L1, RARRES2P7, ESYT3, OR51A6P, IGHV3-76,
BSCL2, DPEP3, TRIM51HP, ESCO2, ZFAND2A, OR1E2, TUBB8P11, DAZL, YRDCP3, MTCO2P6, KDM1B, NUP210L, ZNF736P2Y, CLK3P2, OR5AR1, FNTB, PAICSP3, OR4G4P, PITRM1, NSUN5, FGFR1OP2P1, DNAI7, FAM197Y2, IPO4, FLT1P1,
NR1H5P, TRIM50, PRR15, OR11I1P, SAXO1, MTND4P5, GARIN5A, OR51A8P, AKR1C8, PDPK2P, SASS6, NBPF22P, LIMS2, MBL3P, CYP2C60P, COX8C, ARB2BP, OR5B21, H1-8, TGM7, CUL5, TSGA10, ZNF155, OR1E1, ASS1P11,
POLL, STRBP, GGT1, MS4A5, OR7E24, CCDC27, VN2R10P, TRPC7, PHF8, OR7C2, PHKG1P2, OR2AJ1, DEPDC7, MICAL2, TEX14, CAPRIN2, OR2A15P, CDK7, PRELID1P2, SPDL1, SMC1B, NANOS1, WBP1LP11, RPA1, TACC3
